SKN-3
Homo sapiens, Harmonizome dataset COSMIC Cell Line Gene Mutation Profiles

cell line derived from -666 (Catalogue of Somatic Mutations In Cancer)

Set type: cell line
Association: gene-cell line associations by mutation of gene in cell line
Measurement: gene mutation by data aggregation

Genes (573):
TRHR, GPR135, OR2G6, AVPR1A, SPINT1, NAV3, DPP10, ZNF417, ATRX, TNFRSF4, TESK1, IGF2R, TBX19, GPR20, LRRK2, PLAGL2, OBP2A, PTK2B, DNAH3, SMC4, MUC16, KIF7, CEACAM1, DMXL1, PIP4K2C,
BLTP1, PSG3, H1-5, ANP32CP, VPS45, ZNF699, PRL, CDK14, ALDH1B1, COL11A2, SHANK1, PDE10A, HLA-C, PALB2, DST, TAAR2, ZNF430, TFIP11, SLC2A5, SIGLEC16, SELP, MYH6, IQSEC2, LAMB1, GBP7,
SHLD2, PCDHA12, UBR7, GYPB, ZNF714, MAPK10, TRIM50, MTOR, SRRM2, ANKRD16, ZNF217, TCTN3, NETO2, ADO, NRG2, OR10G4, PKHD1L1, LRRK1, TENM4, ZC3H7A, TYMS, IER2, PSPN, BPHL, AACS,
FOXO3, TUBGCP4, MFNG, ZNF100, ERMAP, POLD2, PCDH11X, ADAMTS20, TANC2, LTN1, POLR2A, AARS1, GRID1, CFH, SH2D1B, TBC1D16, LINGO1, CRYGS, INTS1, ATXN10, VAT1, GOT1, TRAPPC3L, EPS15L1, VN1R4,
PDZD8, TRAF3IP2, CAMTA2, ZNF16, EPHA2, CYP2A13, ROBO1, LOXL2, HTR1E, DEUP1, SHANK2, FBXO27, MPRIP, EPOR, LPAR1, CADPS, RECQL5, SGK1, ZNF607, SFI1, AHCTF1, CCNI, BBX, KIF1C, CLDN22,
POP7, CCNYL3, SNRNP35, NSD1, SLC30A4, CEP192, ADAMTSL1, FEZ2, L2HGDH, CD248, CFTR, SETD1A, ITGB2, SELE, MYO19, TLR5, ZNF334, ACSBG2, CLSPN, LSAMP, POTED, OTOG, GLS2, BRSK2, TRPC4,
CCDC157, FRS3, PRPF39, SPATS2, CUX2, CROCC, ADRA2B, KLHL22, ONECUT1, AFG2A, ANKDD1A, DDX11, ZNF423, ADCK2, GNPTAB, CPAP, KIF21B, ITGAV, MYOF, RUBCN, REEP4, PKD1, RBM10, KHDC1, EIF5B,
HS6ST2, NAPSB, PELP1, TM7SF2, ATP13A3, INTS11, DNAAF3, DDX21, CHRNA7, OR5T2, PIGR, ZNF28, EGFR, NOC2L, MROH2B, THBS2, ZEB2, MOV10L1, METTL21C, SPEN, SF3B2, DPP7, ACACA, DHX37, CIC,
COL14A1, COLQ, WNK1, OR6F1, AMOTL2, RGL3, ZNF711, FHL2, FAM90A20, GALNT14, DMXL2, UPP2, BICD2, VPS72, AMBRA1, DUSP29, SLC35D3, KANK2, NUTM2B, STAB2, SIPA1L3, GRM1, WRN, MYT1L, TTN,
ROBO3, UIMC1, CNN2, CCDC175, HSPG2, TRH, CNBD1, IRF5, DACH2, LDHAL6A, HEATR3, OR8K5, CADPS2, HHAT, FOXJ3, FAM27C, SEPTIN10, ACOT6, NEO1, POPDC3, ANKRD29, RBP2, SON, LRRN3, MGAM,
ELP2, HMGCL, MRPL50, ECI2, OSBPL7, MUC4, ZNF114, MIER2, PLSCR1, LCP2, LRP2, ADAMTS7, CAPN13, KIR2DL1, CFAP251, TFB1M, EXOG, BAHCC1, AMPD1, MORC1, ALG2, CRH, HYDIN, EFCAB6, KRT6A,
RRP12, OR5K2, FAT3, RASGRP1, DERA, SIRT7, COL18A1, CCDC146, ZNF383, CINP, CCDC144A, PAG1, GPAT2, RICTOR, ANKRD36C, MGAT5, FHIP1B, POLR2G, TRAPPC9, TNS1, TMEM51, ANKRD30A, KRT6B, DNAH2, NUP210L,
LGR6, SH2D3C, INSC, OR5D3, HS6ST1, DSCR8, SHCBP1L, AIFM3, CLNK, PACS2, KYAT1, PAM, KIF13B, CYP4F11, ZNF559, KIF20B, OR10H4, SALL4, ALOX15B, LMOD1, ANKRD30B, CYFIP1, GRID2IP, CD5L, REST,
NCOA3, CHP2, TDRD9, ZMYND15, RSPH6A, TARBP2, PEMT, ZNF500, ZNF790, KIAA1217, SLC45A1, TAF15, ZMIZ2, PLEC, OAS3, ANKRD28, TNNC1, RYK, ARID1B, CD163L1, TAS1R2, PCDHB15, HS3ST2, SCYL2, SHPRH,
TERF1, PMPCB, LHFPL1, NUMB, DDC, FRAS1, PEG3, RBM20, UCP1, BHLHE22, HPN, COL17A1, SLC45A2, PRODH2, FRMD4A, PXK, RAPGEF3, KCNA5, FLG, MYT1, CEBPZ, NBEAL1, VPS13C, AHNAK, STYXL1,
SCN4B, VIPAS39, ZNF33A, PHF12, PKN3, ANK1, WDR33, CCDC148, PIF1, OR10X1, LNX1, PTGES2, ABCA4, ITPRID2, ADNP, MKX, ZEB1, PRB2, NOP58, SLC4A1, SLC25A23, RETSAT, KRTAP3-1, ZCWPW1, FAM187B,
NPC1L1, GOLGA8EP, ADRA1B, TP53BP1, CA7, PRKDC, CFI, DENND4A, KHDC1L, HKDC1, CFAP43, PROS1, JPH1, UBR5, NUP214, SH2D3A, TMEM106C, SPOPL, SAFB2, FGD2, RYR3, RGPD3, TRDN, TBL3, OVCH1,
OCEL1, ZFAND4, KRT16, REV3L, PRR5, URB2, NLRP9, ZNF486, ANK3, SLC24A1, FGF19, TIMM50, SULT2B1, PLA2G4E, UCK1, LLGL2, GBP6, FBXO16, DNAJC13, DPEP3, HOXD9, KLK15, KDM5A, PCK1, RGS1,
ANKRD34B, GYPC, RAI1, NSUN3, BTBD3, ZIM2, TP53, MCM7, DIP2A, LLGL1, PMM1, PAX9, NUAK1, AP4E1, PARP2, SIGLEC12, TMEM255A, ITSN1, KRTAP9-4, NPC1, ZFC3H1, CACNA1G, ERF, SPATC1, SLC26A9,
DZIP1, GPR87, GFPT2, KIF19, UBE3C, PML, GPR149, ZNF148, PDE8B, NFIA, UBE3B, VPS25, TNFRSF13C, BPTF, ITGA11, KIF5A, CORO2A, TMPRSS7, OBSCN, BRD10, RAB11FIP1, TAOK2, HSPA4, BLNK, TTC7A,
LSM14B, CUL5, PIEZO2, GAS6, HVCN1, GUCY1A2, PHC2, BOK, TKT, PHKG1, WDFY3, KRTAP10-2, H4C11, NSFL1C, PARP10, WDR97, POM121L12, RADIL, MTHFD1, CRTC3, MMP14, PWP2, TCHH, DUOX2, ZNF90,
AMPH, RBPMS2, SORCS1, CCDC17, APH1B, ARHGAP29, ADAM2, DNAH14, BMP5, FCER2, CNGA4, DENND4C, TDRD6, LPO, CUBN, GMEB1, MUC12, PTPRM, HERC1, PALS2, PLA2G15, FRG2C, AGR3, ARHGAP9, BIRC6,
ZMAT1, BUB1, TMEM97, SIGLEC10, SIRPG, FOSB, NPSR1, ABCC4, CCL8, ZBTB40, OR51T1, OR4M2, DPY19L4, ASCC3, UNC80, OTOF, KATNIP, OR6C6, LRRC15, ATP13A2, PSMC6, GALNT5, SOCS5
